Organism: Homo sapiens
Source: MSigDB 2026.2.Hs, GO biological process

Members (37):
- BBS4 (Bardet-Biedl syndrome 4)
- BCL10 (BCL10 immune signaling adaptor)
- BMP5 (bone morphogenetic protein 5)
- BMP7 (bone morphogenetic protein 7)
- CELSR1 (cadherin EGF LAG seven-pass G-type receptor 1)
- COBL (cordon-bleu WH2 repeat protein)
- DEAF1 (DEAF1 transcription factor)
- DLC1 (DLC1 Rho GTPase activating protein)
- DVL2 (dishevelled segment polarity protein 2)
- FOLR1 (folate receptor alpha)
- FUZ (fuzzy planar cell polarity protein)
- GRHL2 (grainyhead like transcription factor 2)
- GRHL3 (grainyhead like transcription factor 3)
- IFT122 (intraflagellar transport 122)
- KDM2B (lysine demethylase 2B)
- LMO4 (LIM domain only 4)
- LRP2 (LDL receptor related protein 2)
- MTHFD1 (methylenetetrahydrofolate dehydrogenase, cyclohydrolase and formyltetrahydrofolate synthetase 1)
- MTHFD1L (methylenetetrahydrofolate dehydrogenase (NADP+ dependent) 1 like)
- MTHFR (methylenetetrahydrofolate reductase)
- PAX2 (paired box 2)
- PHACTR4 (phosphatase and actin regulator 4)
- PLXNB2 (plexin B2)
- PRICKLE1 (prickle planar cell polarity protein 1)
- PTCH1 (patched 1)
- RALA (RAS like proto-oncogene A)
- SCRIB (scribble planar cell polarity protein)
- SEMA4C (semaphorin 4C)
- SKI (SKI proto-oncogene)
- SLC39A12 (solute carrier family 39 member 12)
- STIL (STIL centriolar assembly protein)
- TGFB1 (transforming growth factor beta 1)
- TGFB2 (transforming growth factor beta 2)
- TRAF6 (TNF receptor associated factor 6)
- TSC2 (TSC complex subunit 2)
- VANGL2 (VANGL planar cell polarity protein 2)
- VASP (vasodilator stimulated phosphoprotein)

Set: GOBP_NEURAL_TUBE_FORMATION
neural tube formation
Exact source: GO:0001841
